RUNX1 (RUNX family transcription factor 1) (part 4 of 5)
Homo sapiens, TFLink, small- and large-scale evidence

Targets, continued:
PSMG2 GPT TTC38 CYP26C1 THBS1 TEX52 BRCC3 STS PQBP1 HMGB2 STOM SLC25A31 ATP6V1C2 CLEC4G C1orf105 TMEM11 GALNT16 NCKAP1 RNPS1 SLC2A6 ZACN MAP1S COL19A1 TRAV18 GOLGA8B
SDHC VTCN1 ABTB1 MYOM1 ARSA RPS6KA6 BCL2L12 SH3GL2 ZFPM1 SEMA4D RERE EHD4 MUS81 RCOR3 ZNF354C DMTN SNRPD1 IFT27 GAPDHS RAB2A PLEC WDR26 GAST THAP8 MAK16
IGHV2-26 LAMA3 ALDOA ZNG1A LDLRAD1 IGFBP7 GPD1 SMPD2 MTERF3 FTMT KCTD18 CCER2 STAP2 PMFBP1 INPP4A ATG16L2 FSCB COG6 HS3ST3B1 TIMM21 NCOA5 FUCA1 GCHFR ATP1A1 IGFBPL1
FOXA2 ARG2 ZNF843 GRIP1 ZNF791 ASB2 ATG4B ETFDH TRABD2A STAG2 SLC46A3 PARPBP SGO2 NUBP2 LY96 CENPM CSRNP3 HEXIM2 C20orf141 PAGR1 MCM5 CACNA1C FUNDC1 SARNP P2RY13
GJC2 RBM23 TMEM145 CFAP144 ACOT7 SACM1L ENDOG SFTPD SLC32A1 BCLAF1 UNC5C FAM229B TAF5L ZNF124 ZNF25 MBD2 CNNM4 ANKLE1 HIPK3 NKX6-3 CCDC166 TEX51 WDR73 STON2 FBXO30
CSNK1G2 YARS2 KLF8 BTG4 NRIP2 TSPAN32 CNDP1 FXYD4 TEX44 RRAS2 MYRF ZNF654 CELA2B PRKD1 NLRP12 MED20 TNRC6B CMTM6 GPR3 GGT1 ZNF641 ATAD3A FHL2 TMPRSS13 SDC1
TRAF7 ZYG11B UGT1A5 ZNF492 RTP5 DBNDD2 CCR5 DGKG SCN2A MMP16 LAGE3 ORAI2 NOXA1 GKN1 PGLYRP3 PAAT FBLN2 SH3PXD2B ADRB3 UEVLD MTX3 CILP HASPIN RIPK1 ARL8A
LIPH RPS27L BBOX1 MAPRE2 CSPP1 STK32B CSH2 UFSP2 MS4A14 ZNF423 VTA1 METTL6 LRRN2 SMAGP SURF6 TRAJ16 SEZ6L CCL24 DUSP19 VGF CCAR1 ADAM22 EIF2B3 RCE1 LARP6
HSPBP1 HOXD1 TMCC1 CCDC73 MYT1L INO80C HSPA13 THOC6 CHD8 PPAN CACNB2 DGUOK PRAC1 LMTK1 WIPF2 MPP2 KCNAB2 TOPORS MED24 ZNF567 BNC1 SAMD9 TFIP11 KLHL41 DCLRE1B
BRWD1 HEMK2 TST ELL TRUB2 TRAV38-2DV8 TMEM179B SLC38A3 NKX2-3 PIK3R3 PRDM5 SDHB SZRD1 DMXL1 PITPNM1 NKAIN4 ZNF341 PDS5A HS1BP3 NEK2 CBLN2 UBE2L5 CDH13 PCGF6 CORIN
PYDC2 SLC5A9 NELFB ZNF808 NMT1 S100A6 PHYKPL RASGEF1B ACOT13 ADAM17 ZNF302 KRTAP4-4 ADAMTS6 TMEM74B CEP41 IGLV3-32 EARS2 TLR9 CAB39L COL4A3 TMPRSS3 GOLGB1 SHANK1 KANK1 SOHLH2
SLC45A3 HDAC6 MAP3K21 RPP25 POMGNT1 HNRNPL IQSEC2 APH1B ICOS SDF2 ATP7A SRD5A3 COLQ MMACHC CGB2 MESP2 PITPNA HHEX TMEM86A TMEM198 SLC2A10 CLPS ACCS ADA2 LARP4
C4orf51 ZC3H14 SPP1 TRIM25 CFLAR WNT2B STAT5A MPPED1 SH3BP5 TOB2 SNTG2 RSPH14 SLC6A17 SIGLECL1 SPTLC2 MYH9 CCDC197 GRM1 ARHGEF15 KCNJ6 ARPC3 STRIP1 SLC35G4 BTG1 CCDC18
PPP1R13B SLC2A14 SLC7A4 TMEM100 FOXH1 GOSR2 TYW3 FRMPD1 ABL1 NFS1 ST6GALNAC1 ZNF92 OLFM2 MAP7D3 CAPS2 TANGO2 FNDC8 SPRR2E WDFY4 CFAP58 NXPE3 R3HDM2 SLC60A2 MPV17 SGSM2
TNFSF12 GTF2B KLHDC3 COL1A1 RBM20 TMED7 HSPA1L CEP85L XKRX LRRC39 CNOT12 TRAF5 IL11RA MTRNR2L1 FKTN GRIN2B DHDH FBXW2 IL33 DDIT4L KRT85 DGCR2 POU2F2 ABCC12 MTX1
BLVRA NUFIP2 NOA1 FCGR1A SLC35D4 TCEAL4 ZNF174 ADCY4 SCNN1B AATF REM2 AMER2 ASPHD1 PIR KCNK7 NKX2-1 SYCE1 GPRC5B TBC1D4 SFT2D2 HMHB1 NAGK FER1L6 SF3B5 NFE2L1
CCDC167 MAPK8 NDFIP2 SULF1 TRPM5 DDX31 CA8 SCN1B TLCD2 SLC35F1 RAB15 MZF1 EPS15L1 CCDC88B HSD11B2 ZCCHC9 MRPS9 HSPB9 METAP1 CUL9 ACTR5 MYOG ZNF670-ZNF695 PSEN1 HMBOX1
PRAG1 BID NHLRC3 SYNJ2BP-COX16 LOXL1 PPM1A FAT4 DPH6 CFAP210 ATE1 RNF122 EIF2AK4 DCUN1D1 ZNF346 IGHD EIF3A IMPA1 TM2D3 PMS1 TCEA1 CLDN18 FBXL18 EML4 KCND2 CRIPT
TMEM116 RASL10B UBE2W GSK3A RAPGEF3 PLXND1 ZNF77 GNRH2 FXYD5 IFT56 PIGS CHIC1 PLA2G4D INSIG1 CLEC17A PEA15 KHK FABP9 ARHGAP30 TMEM236 TCF20 KLHDC10 GSE1 ANO2 HHLA1
ZNF488 RAB24 HAND2 DUSP13B WDR19 RFC3 MAD2L1BP PRIMPOL PELP1 RNF114 MEGF6 C19orf12 MID1IP1 GATD3B ZBTB2 RBFOX1 MYOZ2 WIF1 NCBP2AS2 SOX2 B4GALT7 DDX10 ITCH TSN GPM6B
ACOX3 ACOX1 WDR76 ATF7IP PRXL2B IGHJ1 TTC24 OR2T4 SLC9A7 MKNK2 IGFBP1 CYP27C1 MTARC2 LMNA TCF4 HROB CNTNAP2 WFDC9 SNRNP27 B4GALT4 MAJIN TP53BP2 SPTSSA KHSRP ATP9A
SLC25A13 IRF2BPL SKI ERICH3 SDHAF4 PCDHA5 SDK2 NIN PIAS1 MRGPRX1 BICDL1 FAT3 PTBP3 ARGLU1 BCL11A POU4F3 HNRNPD PRKD3 ZNF729 FBXO17 CYP4A11 PLA2G4A FBN1 SZT2 BRIX1
PRICKLE1 ZNF362 ELP5 BIRC3 PKN1 ZNF324B LHPP BAX CLK2 ANGPT4 AXL CYP4F11 PHF19 PVR LMNTD1 FBXO42 MCM7 ABCF1 PSMB9 STK24 ID2 SPATS2 KRT10-AS1 CYS1 F3
RNASE3 MCM3 KRTAP17-1 ERBIN SLC22A11 ZFAND1 HMSD NSD1 ERCC6L VSTM2L ZNF451 SCAMP2 NPTX2 PAX1 PRSS46P EBAG9 CCDC83 TMEM82 CINP FASTKD3 MRPL48 IFI44L CDC123 ZNF239 CACNA1G
NUDCD3 GIN1 PSMC1 PLA2G6 DCTD FLVCR1 ITPRIPL2 EMILIN2 RSAD2 SHISAL2A VDAC1 RNFT2 NOM1 LAMA1 UBE3A ADAM32 UQCRB GPAT4 BRI3BP IQCE INSM2 DTX3 UGDH CAPN10 DAP3
SYCP3 NAP1L6P PHF14 DRAP1 DEUP1 PISD PREX1 FCRL6 POT1 MICOS10-NBL1 SPTLC3 YPEL4 VPS41 THBS3 MYH11 CSMD1 SMIM10L2B HAGH FLACC1 CAPRIN1 KDM4D MYADML2 HCST MGAT5B CSNK2A2
UBE4A RYBP C1orf198 C6orf89 ROS1 KLF4 AVIL SEC14L2 LGMN ACTN4 PLEKHA1 SYNCRIP ZNF107 SLC66A1LP ALG5 ZBTB32 GALNT8 DUSP15 GLRX ITGB1BP1 ITGA2B ZNF605 NDUFA6 HEY2 ADGRE2
CCDC175 PCDH18 CASTOR3P ENPP4 SGCE SPSB2 C12orf57 PCNA ACOT6 CDK20 ZNF317 VPS8 NHSL1 ALKBH5 KLK11 DRC5 OR6C75 DKC1 HCFC1 ANTXR1 MED13 SLC25A26 CREM GABRB2 PHAX
RPL41 DSE CYP4F12 FBXO31 GRPEL2 LACRT TAF5 PRKACB KRT79 FUT8 HPCA DNM3 UNK IMPDH2 ANAPC4 C3orf38 ALG10 ETHE1 RARS2 NFAT5 ZBTB25 H2BC3 NUDCD1 DGKZ C7orf33
FNIP2 COL28A1 ZBTB24 ZNF212 CDKL4 ABHD14A-ACY1 CPLANE1 UBE2D4 MALSU1 TDRD6 GALNT3 CLUH ZFHX2 CD99L2 TGFBR2 IDS SMARCD1 HCN1 CLCN5 METTL14 TG C1orf50 ATF6B PCDHGA12 MIER1
FAM184B WRAP53 RTN4 OAZ2 SIGLEC6 CSNK1G1 MAPK13 CLDN7 AOAH MYL12A CCDC22 PCSK1 GPR19 NUDT5 DEPDC7 GLYATL2 KLK15 LZTR1 SENP3 ADGRF5 HSBP1L1 CEP170 BCAT2 ADAMTSL1 NECAP2
NAV3 TMEM156 IFT88 CD33 ISOC2 DDC RPS27 TFF3 IGHV1-18 SPINDOC FRY PRR7 PRR15L TMOD1 FBXO2 ITGA9 PHF7 POLR3B ATP6AP1L FTCD BTN3A2 ORMDL3 FGFR2 ZNF821 RTP3
NCOA1 PNPLA6 ALS2CL PEDS1-UBE2V1 STOML1 SNRPD3 MROH6 NAA35 MYH7 IER5 FAAH CARD10 PDE4DIP SCN3A EXOSC10 NAP1L1 NDUFC2-KCTD14 FKBP4 BATF2 TEKT1 CLCNKA GRHL1 DTWD1 DKK1 SIGLEC14
RAB33A LMCD1 TYRP1 ST7L KIF16B RAB1B BATF3 RDM1 DAD1 TTC21B ABCC9 CYP17A1 SSTR5 SLC2A5 BET1 TSTD1 P4HA2 ANKK1 NTN1 GFOD1 RPP30 CHRDL1 ZNF135 ELAVL2 ZBED6
SLC36A1 SOX21 KCNT1 MT-CYB CARD9 REN ABAT GSG1 MAP3K7CL NIPSNAP3A BEST3 DAPK3 COLGALT1 GRM6 COPS8 ANO6 BACH2 CD63 KCNJ1 PRMT1 CAND1 DPY19L4 SAMD15 ZNF331 SORBS3
MYO1F RBMS3 MRPL38 EDNRA FZD4 WDR47 MRPL51 INPP5F RNF111 TRBJ2-3 H2BC11 SMARCA5 AGO2 ARHGAP8 PDHB KNCN KCNJ3 DCDC2C ITPA NIT1 GTF3C2 HOXC4 EPC1 ZFYVE21 ZNF595
NCAPG CCDC157 PSMC3IP LHFPL1 GEMIN2 LRRC3C YPEL2 LYPD1 MMP17 CIAPIN1 ARHGAP35 IARS1 ZC3H13 CENPA TSPAN15 SLC6A9 KLHL2 SOX12 PPP1R21 PDLIM1 COMMD1 ADGRB1 LRRC75A TMPRSS15 UBR2
NEU1 TMEM78 GLO1 ANAPC10 FAM32A DEDD2 TNFRSF18 MASTL CALHM2 POGLUT2 CD164 RALGPS2 THBS2 TIPARP BMP10 MARCHF11 TRMT112 IFT22 MTSS2 GSK3B MMD GDF9 NUDT4 CD93 GPR161
PSMA1 SAR1A CCNE1 CLLU1-AS1 CIDEB URI1 USP43 TNFRSF10B NLRP14 GALE MTFP1 BRINP3 KCNS3 ATP5ME ACP3 CYREN DDX28 LRRC3 LAD1 PLPPR3 NCAM2 C21orf91 SHOC1 RP1 BRINP1
ADAM10 GNL2 ENTPD6 ABHD2 CALHM3 YDJC SCYGR10 NDUFA3 LIPI DLG5 SCNM1 CRYBA2 COMMD2 NLRP4 NFATC4 STRA6 NUDT16 NOL8 CDK9 SRGAP2 TPST2 GAL3ST2 PLEKHF1 ABCC5 RDH8
C5orf52 USF2 MYOZ1 PAFAH1B3 HARBI1 FOXO6 FAN1 CEMP1 CYB5D1 LZIC PBX2 POC1B ZBTB46 ZNF280D CD82 PNISR MAP2 NEU2 TMEM210 APOO ARMC5 HMGXB4 LMBR1L KCNIP2 PRRC2C
GDI1 PCP4L1 SENP3-EIF4A1 ALDH1A3 SLC1A3 KCNG2 IGLV5-45 SEMA4G WDR20 PLXDC1 IRX4 SNX21 HMGN1 COQ9 ZNF674 SLC20A1 DUSP22 KLHL33 GPRASP2 TESC DMC1 KIF14 TCTN3 MMP25 RPS2
PARP14 TRIM31 SPG21 ETV4 PARP4 TRAPPC14 PPP5D1P PUM3 PSMC6 ALDH1L1 IFITM10 HSD3B7 GIP TCP10L MAP2K1 PYCARD MRPS27 ANKRD34B TDRD10 NDUFB3 ADH1C SNX11 MPST C16orf86 KMT2D
NIBAN1 ABHD17B IFNGR1 MSH3 TMEM161B DXO ERICH6 COL26A1 CEP63 AFF2 TRMT1 ZNF207 IGLJ1 TRIB1 DPYD SHISA9 PMEL ERICH5 PITPNC1 ARHGEF1 IL17RD GABRD TAC3 DCLK2 TCL1A
ATL3 MINAR1 SPON2 RFESD EPO FBRS CAND2 NT5C3A GAS1 LOC102723971 PHLPP1 RHBDF2 DUSP28 HIRIP3 LOC112694756 PTPRZ1 DDAH1 KRTAP19-5 SGMS1 IBA57 SERPINA5 LGALS12 IL36A SHLD3 GDA
GRAMD1B MTMR6 IGKV1D-43 XRRA1 NSUN3 WDR87 SNCA ANKRD39 GTPBP4 RFK CDC42EP5 MEIOB ANTKMT SCGB2B2 TMEM14C CARNMT1 ETV6 TREM1 RDH11 RB1CC1 VPREB1 CFAP61 IGHV4-30-2 SDF4 ADD3
TRAF3IP3 COL21A1 TRDV2 ENG MYO15B PPP2R5C IRF8 TFDP3 CCS MTR LEP GPR160 DYRK2 ZC3HAV1 PLXNB1 RPL36A-HNRNPH2 CCDC85C ZGLP1 ARRB1 CEP295NL UBAC1 FHIP1B MROH9 BRD3 RNF181
MEX3B ZNF610 DUS2 TNNT2 UNC119 ELF2 BDH1 EZH2 MCTS1 PHACTR2 RANGRF ACVR1B NUDT17 NSDHL BTRC TEX48 NOL10 ACTR1B SLC40A1 UCK1 SNRNP25 CAPN1 BRD3OS MAST2 PLD1
FLRT3 SERTAD2 GZMM IST1 CATSPER1 CCN6 RAB11A MKRN3 NAGPA COQ4 KCNK13 DNASE1L3 ARL6IP1 ZNF506 ZNF584 LRP1 RING1 SLC1A6 PALS1 B3GNT5 ERCC2 ERAS TMEM222 RPS5 CD53
NOP58 CTSA TNFRSF12A SNX29 MTIF3 EML2 CHST10 CCKAR MT-ND1 EEF1A1 PPIH RTRAF ATP9B VPS37A COPG1 DHRS13 TDP2 YIPF2 QRICH2 FRMD5 DOP1A MYO10 TMEM33 SH3TC2 DRG2
AMBRA1 DYNLRB2 RPL5 CAMK2A TRDJ3 SLC9A2 RNF6 DEFB112 SLC35E3 RABL2A ZNF687 LPIN3 DNAH3 CCDC134 CCL20 LRRC38 PRKAB2 MBTD1 DHRS7B AKR1A1 BCL2L13 ASB7 GDE1 DDX5 MRPL22
NCBP2L MROH8 PRRT1 EWSR1 ADORA2A NDUFA12 SLC2A8 ZFY CERS4 MRPL41 ROCK1 ANXA11 C16orf89 CD200 SPRR2A AFAP1 ERLIN2 KLRC4-KLRK1 DNAJB8 DHX8 GPRC5C SEL1L2 LGR4 ANKRD24 VDR
ALDH7A1 CDPF1 TBC1D24 GDAP2 PCED1A ETF1 KLRG2 PACSIN2 LIN37 MGP STRIP2 U2AF2 NPPB SEC62 GPNMB DNAH10OS DNAJC18 MLX MIR1915HG ZNF185 CAMTA2 AP2S1 BDH2 METTL25B CBLN1
ILDR1 TRIM54 GINS2 TRBV4-1 RNF10 BAG1 LYZ PUS3 CRCP KIF21B GCC2 SPAG7 TUBGCP5 CDH16 ZBTB12 TMED2 EML5 SWAP70 GMCL1 TAF15 ADAM7 PANK4 AIRE DDX11 GLMP
FOXN3 POTEG SERPINB7 TRIP10 MLST8 RAB32 LILRA1 SHLD1 MTFR2 RPL14 CYP7B1 DIRAS1 ITGA6 ARHGAP39 CTHRC1 CAMTA1 RBM45 TMTC3 MRPS35 DDIT3 HLA-DQA1 MED8 ELL2 ADCY9 FICD
LAIR1 RRAGC MFGE8 BTN3A1 ADAM2 SIRPB2 GALC NFKB1 PLCB4 TRPC7 GPR150 COMMD4 PEAR1 TPPP PROM2 PNPLA2 TMEM44 PAXIP1 EBPL NXT1 RFTN1 SLC30A5 MATN3 TCIRG1 CAPG
BRWD3 POLR1A PCGF1 LATS2 FAM110A SCAPER ZNF614 TTC29 PARD3B NUP93 HPCAL1 TOM1 SMARCA2 QTRT1 NXPH2 RBM33 WHAMM PSENEN PAQR3 CENPP CCDC180 ABCD2 KITLG SNTG1 TSLIG2
AKAP10 RABGGTB FOXB2 RPF2 NDUFA1 DHX29 RBCK1 MED29 TOMM20L ADGRG4 NXF1 KYNU ZBTB5 PDE8A HHLA2 HIPK2 TMEM272 GYG1 TRAPPC6B SMURF1 NME3 CST2 YIPF3 EXD2 KATNAL1
BLTP3A ADCY3 ENOX2 EXTL3 GLT8D2 MFF CFAP47 EIF5 C19orf48P RPS6KA2 HEG1 MAP3K8 UCHL5 PLPP5 BCCIP ATRNL1 ZBTB16 FAM193A OLIG2 PPP4R1 SPTY2D1 NELL1 HEPH HCRTR2 ODF4
BRSK2 SALL4 TAFAZZIN IGHA2 GGPS1 TRBV7-7 ADAM8 ZNF699 TFPI CREB1 HSD17B4 PARP6 RNF150 KIT SEC24C DIAPH2 PAPSS2 LIPC MRPL20 MTBP MOB1A ANKRD1 TRHDE HS2ST1 DRC3
USP30 TMEM89 BSG POLR2J DMD FADS2 MED27 SASS6 ZNF564 OLFML2A ZBTB7C FAM209A KRTAP10-3 ZNF804B SIK2 APPBP2 SLC25A5 LDHA SC5D MED4 TRGV10 DDX60L CMYA5 MAP3K10 LRRC27
PCID2 CTNNA3 TIMP1 TRPC6 PABPN1 FBXL2 PLEKHD1 NCAM1 BICRA SOCS5 TTLL10 PMM1 PCDHA11 ANKS1A SULT1C2 ZNF682 SLC4A8 TMEM218 ENDOD1 NSG1 DKFZp434P228 RNF125 AS3MT WASF2 DOCK1
C9orf57 SUZ12 NXPH1 PGAP1 KPNA6 RREB1 FKBP5 PLAGL1 TMEM14B PTMS ZNF230 S100A13 PGBD4 TCTN1 OPHN1 SON EME2 CLDN15 MAP3K9 SPATA6L BTBD9 BTBD16 SP6 SGPP1 SFXN5
TBC1D8 CREB3L1 PSMA8 VAT1 FAM184A GSAP REPIN1 ZNF474 FAM20A TMEM275 PHF13 RARG CNTNAP4 DYDC2 CRYZL1 LCTL CLCF1 VPS72 ERI3 CHRNE IQSEC1 USP42 ELAC1 PLA2G15 PLOD2
GNE MSRA CXCR6 EXOSC1 TRIM42 SKP2 MDGA1 TRPT1 DEDD GABPA DCPH1 EPM2AIP1 SLC27A2 AP3D1 GRM3 HDAC3 FGF5 PPP2R2A JTB MITF PRRX2 ZKSCAN1 MT4 CLCA2 PCF11
ITPR2 RAB2B ZNF304 NDUFB11 SLC7A10 TMEM217 PRR14 TMEM138 CD8A SLC25A27 LRRC37B NAV2 PPP1R1B PLEKHG2 KIF6 ZNF846 ABRACL LRRC20 SLC25A33 PRPF19 HMCN2 AAMP MEF2B PAFAH1B2 SPATA1
CXCL1 GNG13 RASSF5 SLAMF7 PDZD7 LRATD2 SLC39A14 ZNF358 MRRF DNAJC21 APOL4 ZNF532 SMAP2 CROT HMGCS2 NOL3 FOLR1 ADAMTS8 POU3F1 GPR148 TRBV5-5 YLPM1 CSGALNACT1 EBF1 GTF2IRD1
SIRT5 APOLD1 BST2 VMP1 HSD17B10 RPL26 SPTBN4 DPF2 TRA2A CDCA3 SAPCD1 NSMCE3 SLC26A2 PLCH1 BANK1 PHYHIP MICOS13 ZNF319 ZNF91 MBD1 MLH3 PRKAA2 SLC3A2 PROX1 CIMIP4
CCSER1 GDPD4 PLBD1 MED30 LTAP1 DNAL4 C4orf54 MYO1D LYPD4 C3orf52 CYP27B1 MRTO4 CTR9 MSRB3 PDE4A CHKB SPECC1L ZNF765 RWDD1 MMAA ELAVL3 CAMSAP2 CYP2A7 CDIPT BNIP3L
URGCP SERPINF2 C6orf52 STAM2 SLC2A13 PHLDA2 ZNF383 ZWINT LNX2 FOXN2 LRRC61 CDH15 SLC9D1 WNT10A LYSMD1 SLC44A4 CEACAM21 GPAM EIF5A SLC26A6 NPY1R JAK2 TMA7 SPINT1 AEBP2
SLC17A3 PRKAR2B CLPTM1 PPP2R5A CALCOCO2 KLRC1 SLC12A9 IDH3A PICK1 TRAK1 IL36RN PLSCR1 CRYBA4 TKTL2 SCG2 ZBTB20 SCUBE3 SRRD SYNRG RNF38 HNRNPF TBC1D22A DLL4 ABCA2 ZNF76
MMP15 HLF IGLJ6 FAM221A DEFB132 EEPD1 API5 CHST7 RPS3A CSPG5 KCNQ1 SLC6A19 ACACA CDK3 HUWE1 SNRNP40 STX4 TAB1 KDM1B CTDSP2 SEMA6C TBC1D31 KCNH2 TMTC1 SNAPC2
DCC NEFL OXCT1 PSTPIP1 ZNF683 RNF20 GPX3 MAGEC1 FBXO21 HSPA4L FNDC4 NR2E1 SLIT2 NBEAL1 FAS DENND1A PHACTR3 ARL5B PDCD7 AVP RNF175 PHF6 SYNE2 HSD17B11 SART1
CYB5R1 TNNC1 PCNX1 C9orf43 HNRNPLL CCDC69 NAGA LYSMD2 JAKMIP3 BTN2A2 PLEKHM1 MED6 EIF2AK3 MIPOL1 TYW2 ANKS3 USP17L18 APOC2 SCRT1 SF3B4 COQ10A COA4 DHH VCF1 RTL10
MYO1B CCDC33 MRTFA MYBPH POP4 EXOC3L4 FSIP2 SLC1A5 HPS6 GPR6 SPIN1 PTTG1IP ACTL8 NPR1 GDNF CLEC3A SH3GLB1 PTBP2 TMEM106B SLC25A32 LRRIQ4 PTDSS2 NDUFB5 ACKR3 MTA2
GNAT3 PRR23E FLT3LG A1CF DLEU1 TBC1D17 OBP2A MLLT1 GPR34 OPRK1 TRIP13 KLHL36 HSPA14 KCNMB2 PIEZO2 DENND5B SCGB1C1 CHRNA6 EXOSC6 TARS1 SLC10A1 DEFB119 ARHGEF10L PSMC3 AZIN1
TMX4 OR10J3 FLRT2 ZNF766 ISX DGKQ IL22RA2 MYH3 MAN1B1 ORC4 ARHGEF18 ZBP1 TRIM39 PYCR3 PUF60 PGAP3 SFT2D1 KLK8 RPUSD1 HSPA12B C4orf33 NIPAL3 PSMB11 RAPGEF1 POLD2
GNAL THUMPD2 CPA3 CLDN25 PKD1L1 RAB11FIP1 GBP7 NPAT LOC400499 SPDYC NECAB3 P2RX2 CDV3 CLCN1 CMBL GZF1 BAG2 OSGEP NCLN ELOVL1 KLC1 KIAA0408 RETSAT FRMD4B DEPDC4
S100Z SYT7 ARID3C DUSP10 SPICE1 LASP1NB CCNB2 C8orf74 PPP1R14A ZNF888 C1orf53 GJC3 ZFAND6 RASA1 TUBGCP4 CCDC74B CTBP2 TM4SF5 PDZK1IP1 HDAC11 TMEM232 COLGALT2 NANOS3 ASMTL AUNIP
DOCK4 NIFK SRRM1 FAM162B TRAM2 DRAM2 PCDH12 SLC6A18 TOP1MT DVL2 NEDD4L IZUMO1 LAPTM4A TRAPPC2 MYBL2 RPP38 HNRNPU NUP54 DPP4 SLC6A3 PSMD7 EIF4ENIF1 TCERG1 PCDHGA11 ABCD1
PIK3R4 SCARF1 TUBGCP2 CDC25A CASK IL17C NKIRAS2 LRTOMT COP1 LRCH1 SS18L1 ACSL4 CATSPERB CIBAR1 RPL7L1 RAB11FIP3 PLXNC1 SPAST ADAM9 RNASE6 KANK3 GSTM5 DNAJC13 ZNF786 OVCH1
LSS SLC25A1 HIC1 ALDH1A2 CPNE4 SLFN12 TRBV14 STARD5 SLC5A10 MNDA NAT14 MEGF11 FGF18 SOFU1 TBL1X FGD2 CST5 SFI1 CD83 ABHD17C KLF2 HTRA4 STMN4 PBXIP1 MTUS2
DNAJC1 ZSCAN2 CDC5L PRAP1 DIPK1B ACTN3 CCND3 SFMBT2 AK2 DTX1 AK8 LINC02914 KCTD12 VWA5A SLC25A20 TRIM71 TAB3 ABHD8 OCRL FAM111A ANGEL1 NSG2 TRAJ5 RPL3L SMPD3
GOLGA1 SUMO1 XKR8 CCDC87 SEMA3F TTC17 SUGP1 TUBB4A NAALADL1 BRD7 RESP18 SHFL MMP1 ZMYND19 PRDM6 PLD4 PTGES2 CDC42BPB PIF1 DACT3 ICAM3 NAA16 CDC42 ST8SIA6 TMEM101
HTR3E CD70 MLEC ATF4 CLDN19 CYP46A1 RELN TACC2 H2AC6 MICAL3 ZNF530 PTPRG EDC3 NQO2 MEX3A FHL1 SLC9A1 SPTB TGM7 RHEB PCSK6 RARRES2 WDR6 RANBP9 FAM86B1
SLC45A2 TRBV28 COL5A1 LCN10 FCGR2A WTAP PLEKHB1 GPRIN3 COL5A3 C22orf42 NATD1 CLK3 SEMA6B SOS1 ARL6IP5 AADAT FOXG1 GFI1B PI4KB IRF9 FOXQ1 TK1 PCDH19 RHBDF1 PLEKHH1
NFATC3 TMEM168 OMA1 HTRA2 FAM124B ABHD5 TK2 DENND2B ZC3H15 VWA8 PRSS41 SRC NAMPT WDR90 TMT1A RLIM ASL MYLK2 TMEM216 FHL3 ICE2 LIX1L SNRPC CCDC28B KCTD3
GABARAPL1 DPY19L2 PYROXD1 AKAP5 DAB1 ZNF581 RAB3A COL24A1 CCDC81 ARAP3 THOC5 SALL2 CDH22 CELF4 CASP9 MISP PRPF39 ACAN XPNPEP2 DDB2 EIF4H HOXB5 TBCE C9orf50 RNF138
C5AR2 OTUD4 SLX4IP ZDHHC13 CTTNBP2NL CARD8 INCENP POLR2K BET1L RTCB MRPL43 PARP16 TSLP NECTIN4 RPS6KA5 KLHL28 OR10Q1 BAZ1B NFU1 SELE PPY GRK3 KLK7 PZP IGF2BP3
COPS6 C8orf58 CENPQ ZNF83 CPNE1 ACSL6 MRPL30 NPHP4 APPL2 ZNF788P DCST2 RFLNA MRPL46 CLDN24 MINDY3 TRIOBP RGS14 CAP1 UBE2G1 CP SUGP2 TMEM170B SLC71A3P LMX1A CSRP1
IQANK1 KIF1A HSF5 C1QB AMIGO3 OR10P1 KIF27 SOX7 SLC12A3 FYB1 PLPP6 PSMA7 METTL5 PSD4 SMIM10L2A KCNN1 DDHD1 CD47 HIF3A TNFRSF10A SCAI ZC3H3 ERGIC1 ADAMTS7 SPTBN2
MBNL1 COIL EMC2 GPR183 AIM2 UNC5CL ADORA3 LIF MECOM MSI2 TJP3 CYTH2 F2RL3 GRIPAP1 SHANK3 AMIGO1 NES FAM20C FAM24B MICALL1 PTPRK PGPEP1L ZNF628 TSPAN18 CXXC5
HSPA1A CCDC106 IL7 KRTAP4-12 AHCYL2 RFX8 SELP SCRN2 KRT24 RNF43 SLC20A2 BCL7A TRAPPC5 OGA CCDC92 KPNA1 WWC2 PTGS1 PKP2 SPACA5 DHRS4L2 WBP2NL FBXO27 OSGEPL1 GALK1
BLM ABTB2 PFN3 SPMIP2 DDX20 HCAR3 ZNF398 ZNF630 ATP1B3 ATG13 NPC1 GSTM1 SHKBP1 B3GNT8 ASGR2 UCHL3 COL1A2 UPK3BL1 RMND1 USP5 ZNF799 UBALD2 ACO2 PTRH1 TMBIM1
RAB14 ALPK2 FBXL6 NCKAP1L SYNPR SRCIN1 APOL3 CIDEA UBA6 SACS ACOT12 TANGO6 MSH5 PDCD5 ARHGAP44 PWP1 KCNJ8 MMP26 LRRC72 UQCR11 AFDN PTGIS TTLL4 SYNE1 SNAP23
RNF216 PRRT2 TCF7L2 PPP1R14B MYBPC2 MMP8 CADM1 OCC1 RPTOR TEX36 ITGB3 PPP1R12A POPDC3 PAMR1 DIRAS3 RECK FAM220A CHMP4B TUFT1 GAB2 MRPL39 EPHA6 MYOZ3 PARP15 SAXO1
RABAC1 NPRL2 C1QTNF1 SSX2IP MAP2K3 VBP1 TNS4 LACC1 IGLV3-12 UBE2L6 COMMD6 DNPH1 TMIE SPINK13 SGTB KAT8 ABT1 RTEL1 TNKS2 IGHE ALPK3 VSTM2A PAFAH1B1 CBLIF TPD52L2
PTPN18 ZNF180 SCRN1 OPN4 ATAT1 BTAF1 LARP1 KCNK18 GET3 ATP12A FRMPD3 ZDHHC14 ZCWPW1 KIAA0586 KDM2A ZNF684 CDT1 CNOT6L CAPN13 C19orf25 VPS18 PRR23A FAM43B ATP5MC2 CEL
LRRC8C TMEFF1 OPN5 MDN1 RAP1GDS1 NTNG1 APOA1 ARNT OR52W1 RAG2 DRD4 ZBED2 PRPF3 TIGD2 WDR54 SRSF2 DEFB1 CSF3R GNB5 NEK8 HOXD10 ZNF738 MOGS GALNS PCDH15
ANGPTL6 HAP1 SAXO5 MIA3 SULT1E1 HLA-A CNR2 DORIP1 SEMA3G H1-10 ARHGAP33 SSRP1 CAVIN1 APLF THYN1 RPS19BP1 SOX11 GBP2 TOR2A ZNF75A KCNA10 ZNF385C VMO1 CDCA7L IRAK3
ZNF696 CTXN1 TRPM7 C3orf62 ARHGAP29 KLK1 MTTP ABCB10 TBX19 ITFG1 DNAJC27 SLC39A6 SI IMPG1 CALCA TWIST1 TMEM247 GTF2A2 DMRT2 VSIG1 SREK1IP1 KRTAP12-2 SLC26A5 WDFY2 CLSPN
SLC12A4 GPR18 ZNF28 CDC14B CDK4 PAK3 SH2D3C SMARCD2 GLIS1 CIP2A LRP2BP NKRF ABITRAM GORASP2 GNAQ TMEM45B RIN3 PCSK1N ZIC1 ADRB1 VCL ROBO2 LYPLA2 HARS2 MARCHF10
BCKDHA AUH TMC1 PRC1 CCDC85B RASSF3 ACTG2 ZCCHC14 TRAJ26 ZBTB44 ZNF404 GOT1 SOD1 ART3 OBSCN-AS1 KLF11 ATXN2 SEC63 IGHD6-13 COTL1 TXLNA ZYX SNRPB IGHV3-7 PDGFA
INTS10 PDGFC UFM1 FAM110B ASPSCR1 SIDT2 DOCK8 POM121L2 AVL9 BTK FNBP4 SIAH1 HDAC10 ALG1 GALNT4 FRMD6 MBD5 TMEM52B SYNGR2 THOC1 CTSS ZNF560 RBBP8NL SERHL2 ASPN
THOC3 ZXDC METTL23 GJB3 CDKN2D WRAP73 LGI4 SCYL1 GART UFL1 RPS6KA3 ZNF813 RPS23 PTK6 ZNF703 AUP1 LRP1B HSD11B1L EIF3K SPMIP9 COX10 HBZ DLK2 CRYBG3 AGK
TRAF3 PAX6 MYL10 ORMDL1 BAHCC1 ELOF1 C3AR1 CD5L DNAJC5B DERA PTPN1 CHIA AXDND1 NOX4 RAB29 UPF3B MAN2A2 ZNF106 ASB3 H2AZ2 DKFZp313A047 DOK5 PLIN2 CASP8 IGLV10-54
CHST1 BHLHA9 RFX3 TOMM34 ACTA2 ARVCF CDK8 SCAMP1 COA6 SNX31 SIRT7 SP100 HOXA11 MVP RGS4 BOD1L2 PPDPF HDAC2 ZBTB8A ATG2A MAML1 LRAT ZCCHC10 GFPT2 MBLAC2
RPLP2 MAB21L3 RNF113A LRRTM3 RETREG3 TMEM213 SCCPDH MTMR7 TTBK2 PON1 TYRO3 TOMM5 SYBU ZFP36L1 OR5B21 SF3B6 CUTA MDH1 TERB2 WDR91 C5orf24 YWHAH ANKRD45 KIF15 DEFA5
FAM199X PEMT IGKV6D-41 ZNF507 EID1 GIMAP4 MOB4 FGD6 ATP5MG NUMB APTX CDH19 LINS1 CEBPB ADAP1 CAB39 PHKG2 SNCAIP MAG ARL6IP6 B3GLCT PRAC2 MGAT2 OTUD7A ZC4H2
PRR15 DBI SEC16B GNL1 TM4SF19 DTNA SMTN CDKL1 TFB1M KCNJ4 USP19 CRAT PDE10A AKR1B15 DCST1 MLLT11 DQX1 STKLD1 PRR27 FN3KRP MAP4K5 MXD1 TBC1D9 MPRIP PDE2A
CAPZB C19orf81 MCUB ASPG FBH1 PLEKHO1 GSDMA KBTBD13 S1PR5 EMC6 NUP88 ANKS6 WLS KPLCE PLEKHA5 PLXDC2 RXYLT1 CCL5 ABRAXAS1 ARPIN-AP3S2 FOXA3 C12orf43 PAPLN SPATA22 LY6D
BICDL2 SRPRA JUN CHCHD7 ACTR6 TAF6 CCDC177 RBAK ARID5B FCRLA TRIM52 VTI1B PCBD2 OARD1 SLC16A11 TEKT4 RNASEH1 TMEM120A IL13 XPO5 SLC25A40 CNTNAP1 IL4R ARID4B ADRA2C
DIPK1C HJV LAMC3 SETD9 VIRMA LEFTY1 WTIP PRKD2 KRT1 TIMM23B HOXB2 AKAP9 NEUROG2 RASAL1 SIRT1 CCNE2 TAF9B SYT8 SLC30A2 GAS6 USE1 PIPOX DBNL CFHR5 NEFH
CYBB KCNIP4 MATN4 DZIP3 HS6ST2 CMC2 MRPL27 ROBO4 BAP1 MTPAP CC2D2B HCFC1R1 TRAJ7 S100P KRTAP2-1 RCAN2 MED7 STK17A MARVELD1 NT5C3B ZIC3 PDPR PCBP2 EIF4E2 PDSS2
IRF7 YY1AP1 ANKRD20A8P MAP2K6 GPX2 SYP INHBE KLK4 PEDS1 CELF1 PLEKHA7 SEMA4C FBXW7 SPTBN1 P3H3 CACNB4 OLIG3 LIN7C TRMT61A CCL3L1 UBE2D2 MYLK3 ZNF66 SAE1 NIPSNAP1
SERTM1 PTGS2 ANKRD11 NOP2 STXBP4 COA8 PUM1 GBE1 WFS1 SLC1A7 MYO15A ZNF865 METTL16 NHS SCGB1D4 ATP6V0B STAT5B CPEB3 SLC2A2 EML1 FURIN KIFC3 CEMIP2 ZNF138 RAB35
PDIA6 RNF39 JDP2 GML ST3GAL5 ETDC SIRT4 XAB2 SRPK3 TARBP1 TRIM55 EFEMP1 GADD45GIP1 DOLPP1 PHC1 SP4 RRAGB DMBX1 CLEC11A ZNF428 LUC7L3 GNMT KIAA0825 MSANTD3 ZBTB45
GADD45B GJD3 SATL1 ANKRD12 TIMP2 ATXN3 ZNF547 NTF3 KLHDC2 UCP1 FOXI1 SLC39A5 WDR97 ZBTB1 C1orf74 UBXN2A PRDM12 TRIM32 EID2 PHF5A C2orf80 AGPAT4 POLRMT TMEM41A GARIN1B
SNX14 CYB5D2 FAM241B SPX METTL17 FBXL4 C14orf132 ITGB3BP BBOF1 ECI2 AQP11 USP54 SYT4 DECR1 PEAK1 NKTR CLRN1 ZNF837 RSL24D1 TRAPPC4 STAC3 LRCH3 ZNF576 GLIS3 FANCB
RFX6 SHISA8 GDPD1 HLA-DQB2 SPACA1 HOXA7 GINS3 DNAJC10 CRIPTO PIGV POLE3 TSPAN7 POU2AF1 DCAF15 TTLL7 ZMAT3 PPP6R1 SPAG16 PABPC4L EIF2B5 GNA11 RFX7 GNPNAT1 IGFBP2 P2RY14
TAF8 CRABP1 STN1 RAD51D TUBA1B NAAA CELF3 FKBP1C BARHL1 CALR ATG2B HDAC8 SYNJ2BP CD28 LINC02693 SLC25A10 ULK1 YBX3 BFAR ZMAT1 OR5M9 CA4 ZC3H18 ZSCAN12 SLC8A1
ACOT9 MOB2 HYLS1 HNRNPA0 KIAA1210 CIMAP3 RNASEH2C ZNF726 BRD9 ATP6V1F TIMM44 NFE2L3 DDIT4 FSAF1 CDH20 OXTR CDKN2AIP KLHL11 C1orf116 IGF1 GYPA TRAV8-4 BSND XRCC1 CDO1
NRBP1 MBD3L1 RTL8B LXN ZKSCAN3 AKAP13 PPP2CB ACO1 NKX6-1 NAT8 MSH6 TMCC2 VPS39 UBN2 MT3 NPPC LSG1 CPOX ANKRD7 ACAP2 TIGD6 MS4A5 CNGB1 SPATA24 POLM
ELOVL2 ENOSF1 PRRG2 CYB561D1 CFAP300 HNRNPUL2-BSCL2 C19orf44 PA2G4 EN1 CABP7 TIMP3 VILL H1-0 CDR2 KIF3C FAM234A RCOR1 TRAK2 RGS13 MDM2 ATP2B3 ZNF441 CHD7 CCDC148 CDK11B
AP1M1 NOMO2 OR4D5 SV2C SPIDR LOXL2 WDR5B ANP32E IKBKB SAGE1 KCTD10 MYD88 OSBPL10 OCLN NEFM DHPS ESR1 KLHL24 ADGRL2 NEGR1 COQ5 TGIF1 APBA3 MEAF6 SPMIP3
ZNF844 GCA OSCAR CILP2 C14orf180 OGFOD2 ZNF426 TSC22D2 BBS10 HDX CD59 SPAM1 RAP1GAP2 LOC441493 CDH4 SLC16A8 PIGQ ZNF597 GCK B3GAT2 VSIG8 GLIPR1 NIF3L1 LASP1 APOA5
VDAC3 PACC1 SIGLEC9 MRGPRF TMCO4 FAM217B C3orf18 TBCD RPN2 RAB43 ALKBH7 ERI2 C1orf167 PKMYT1 MEAK7 USP38 LUZP1 RND2 TMEM143 ARMCX6 RANBP2 RBM15 CA2 ODR4 CLN8
VSTM1 DCHS1 PYGO2 DLGAP1 KMT2B SLC43A3 GARNL3 FCAR PPP2R5D KRTAP12-3 LPIN1 HLA-C TRAV14DV4 GNPTAB MRPL36 CAMK2N1 STAG3 DEGS2 FGF6 DAAM2 ARHGDIB FOXE1 ZDHHC6 TPD52 SH2D4A
ATP5PB TYSND1 GGA2 RPS24 IFNL4 CD207 LAMTOR2 TRAJ40 ZNF222 ATP5MC1 CDYL2 PCYT1B TMEM220 KIAA1671 FTSJ1 LRRC42 PSMB4 SGIP1 MPIG6B TRGV9 RRS1 DCUN1D4 SFRP2 LUZP2 LARGE1
SLC35G2 HOXD13 TBC1D23 GLG1 ARHGAP5 DNAI3 HEXIM1 MRPL15 SLC25A28 PPEF1 KCNG1 TTN FOSL1 L3HYPDH ANKRD53 KIF7 FNTA TPK1 MT-ND4L CENPB RBPJ TSNARE1 PAGE3 C19orf38 ZC3H4
NANOS2 LMAN1L MOCS3 RNF34 ZCCHC3 AJM1 IQCF3 CNOT11 CPNE8 HERC1 LTB4R2 GSDMD DNAH14 MEX3C RELA IFI44 SNX24 MAGEF1 MAPDA VPS9D1 LNPK TDRD1 ENHO SLC15A1 TMEM128
PHKB PIMREG MYL12B PIK3R1 STAMBPL1 HIP1R SYNDIG1 MACROD1 ZNF283 TMEM170A KAZALD1 TOR4A DRC10 LMF1 OR9G1 ARHGAP1 DYNC1I2 DCAF16 SOX17 TRPC1 SPOUT1 HACD2 HRAS GATM RNASE2
HS3ST4 ST6GALNAC5 LRRC34 RAD18 MNX1 DBF4 S100B DSG2 DST FRMD1 GDF11 NLRP10 UTP25 ZNF226 TEX12 GABRB3 LY6H TRAV39 SRRT SP1 NCSTN MYO3B KCNA3 STXBP1 KRTAP5-11
PRR19 SATB2 MGST1 TRIM47 SPAG4 LRGUK RTCA RBM8A SPTBN5 FBXO41 HOXD3 ELAVL4 ASTN2 NLN H2AZ1 KRTAP12-1 PCDHGA8 NALCN PIK3IP1 WNT7B RPS6 PGM1 TANC2 TMEM45A NELL2
UPK1A PSAPL1 IPO8 MON1B CNMD CNNM2 CD44 ATP1B1 FNDC3B ADGRG6 IRS1 CREG1 DRC1 FBXL7 POLB ARHGEF2 BORCS6 ITGB8 ATP5MK TRAF1 BNIP3 THEM4 TENT4A SETMAR CYP26A1
NAXD FANCG ITPKC SREBF2 CTCFL MAP3K6 SPEM2 SAV1 S100A8 RHOD AHDC1 MAP7D2 PNMT HCCS WDR83 INTS6 NPB SERTAD4 IRGM TCEA2 ZNF781 SERPINB2 KRTDAP TRBJ2-2P GAREM1
LMBRD2 HIGD2A GPR156 POLR2H C19orf84 LDLRAD3 XRN2 ZNHIT6 IGHJ2 KCNA2 C9 LZTS2 KRTAP10-11 B4GALT3 PRODH2 CLDN12 DAPP1 TMEM202 TRGV2 KCNS1 LINC03041 CHADL SGF29 SNRPG ICMT
PIGF RNF5 PCYT1A H1-1 PHACTR4 UBE2O MICU1 DCN SMARCAD1 ABCC3 SLC16A6 NEUROG1 PSEN2 EXT1 SH2D2A HMG20B PHF23 SERP2 SCN8A ADAT2 FAM187B SP140L MSMB TBL1XR1 SUPT7L
GATAD2A CHCHD10 KDM4B NPFFR1 SLC35E4 TRAJ52 TRIM13 EFNA4 TSPEAR SMIM8 STIMATE-MUSTN1 SUCNR1 BAIAP2 CNGA4 RIBC1 JMJD6 GPR108 SLC8A3 SLC34A2 SPIRE1 HAPLN1 GARIN5B GNS ZC3H12C GPR174
CLDN14 ZCCHC7 XPNPEP1 SLC44A5 MLIP ZNF347 CLIC5 CTNNA2 SLC35B3 PGBD1 HMGXB3 ST20 UQCC5 CLEC12B RIOX2 SLITRK5 GEMIN7 TM7SF2 PIGK CTXN2 SLC11A1 HAUS6 CALHM1 NSUN4 TACR3
